GOBP_GOLGI_ORGANIZATION
Homo sapiens, MSigDB 2026.2.Hs, GO biological process

Golgi organization

Exact source: GO:0007030

Members (145):
SEC23IP VAMP7 MAP2K2 VPS13B GOLGA8M CSNK1D TMED6 ARL1 RAB33B GOLGA8O GORASP2 CAMSAP2 GOLPH3L PI4K2B TJAP1 RAB8A TMED2 GOLGA6A GOLGA8K GBF1 GOLGA8T GOLGA8B FBXW8 GOLGA6B PDCD10
GOLGB1 LRRK2 GAK TMED9 GORASP1 FHDC1 TRAPPC8 GOLGA8J COG5 DYNC2H1 GOLGA8Q RAB2A YIPF5 STX18 GOLGA2 OBSL1 STX5 GOLGA8DP BAG5 RAB1C GOLGA8A PLEKHM2 YIPF7 BET1 HID1
CSNK1A1 TMED7 PRMT5 RAB1A GOLGA8S GOLGA6D PLK1 VTI1B TBC1D20 TMED10 CLASP2 COG8 ARHGEF7 MAPK1 TRIP11 SYNE1 ATP8B2 USO1 FAM174B COG2 HTT LYSMD3 TRAPPC11 RAB30 TMED1
PLK3 ARFGEF1 VCPIP1 SURF4 TMED5 ZNF501 HACE1 VRK1 ARMH3 MAPK3 GOLGA5 COG7 PDE4DIP HUWE1 VMP1 DYM MAP2K1 RBSN GOLGA6C GCC2 ATP8B1 YIPF4 RAB2B CDC42 COG6
CLASP1 TMED4 GOLGA8IP PI4K2A USP6NL MYO18A EHD3 RAB1B TMED3 ARHGAP21 GOLPH3 RAB43 AKAP9 TRAPPC12 GOLGA8R ATP8B3 BLZF1 COG1 ZW10 CUL7 RAB29 VTI1A VPS51 VAMP4 SPTBN5
YWHAZ LMAN1 CDK1 GOLGA8N ATP8B4 GARIN4 STK25 PRKD1 COG3 OPTN RAB6B NPLOC4 STX17 ZFP69B GOLGA8CP TANGO2 GOLGA8H CAMSAP3 ACBD3 COG4
